Organism: Homo sapiens
Source: Harmonizome dataset GO Biological Process Annotations 2015
Set type: biological process

Genes (2):
PHOX2A, TFAP2A

Gene set: oculomotor nerve formation
The process that gives rise to the oculomotor nerve. This process pertains to the initial formation of a structure from unspecified parts. This motor nerve innervates all extraocular muscles except the superior oblique and the lateral rectus muscles. The superior division supplies the levator palpebrae superioris and superior rectus muscles. The inferior division supplies the medial rectus, inferior rectus and inferior oblique muscles. This nerve also innervates the striated muscles of the eyelid. Pupillary constriction and lens movement are mediated by this nerve for near vision. In the orbit the inferior division sends branches that enter the ciliary ganglion where they form functional contacts (synapses) with the ganglion cells. The ganglion cells send nerve fibers into the back of the eye where they travel to ultimately innervate the ciliary muscle and the constrictor pupillae muscle. (Gene Ontology, GO_0021623)
Link: http://amigo.geneontology.org/amigo/term/GO:0021623
